GO Biological Process Annotations 2015
Organism: Homo sapiens
Source: Harmonizome

## s-adenosyl-l-methionine transport
The directed movement of S-adenosylmethionine, S-(5'-adenosyl)-L-methionine, an important intermediate in one-carbon metabolism, into, out of or within a cell, or between cells, by means of some agent such as a transporter or pore. (Gene Ontology, GO_0015805)
Genes: SLC25A26

## cartilage homeostasis
A tissue homeostatic process involved in the maintenance of an internal equilibrium within cartilage, including control of cellular proliferation and death and control of metabolic function. (Gene Ontology, GO_1990079)
Genes: CYTL1

## pyrimidine deoxyribonucleoside triphosphate catabolic process
The chemical reactions and pathways resulting in the breakdown of pyrimidine deoxyribonucleoside triphosphate, a compound consisting of a pyrimidine base linked to a deoxyribose sugar esterified with triphosphate on the sugar. (Gene Ontology, GO_0009213)
Genes: DUT

## n-glycan fucosylation
The process of transferring a fucosyl group to an N-glycan. An N-glycan is the carbohydrate portion of an N-glycoprotein when attached to a nitrogen from asparagine or arginine side-chains. (Gene Ontology, GO_0036071)
Genes: FUT8

## establishment of organ orientation
The process that determines the orientation of an organ or tissue with reference to an axis. (Gene Ontology, GO_0048561)
Genes: IRX4

## suppression by virus of host autophagy
Any process in which a virus stops, prevents, or reduces the frequency, rate or extent of autophagy in the host. (Gene Ontology, GO_0039521)
Genes: ATG7

## activation of apc-cdc20 complex activity
Genes: PLK1, PTEN

## quorum sensing
The process in which single-celled organisms monitor their population density by detecting the concentration of small, diffusible signal molecules produced by the cells themselves. (Gene Ontology, GO_0009372)
Genes: SLC22A5

## xylulose biosynthetic process
The chemical reactions and pathways resulting in the formation of xylulose, the ketopentose threo-2-pentulose. (Gene Ontology, GO_0005999)
Genes: TALDO1, TKT

## positive regulation of lamellipodium morphogenesis
Any process that activates or increases the frequency, rate or extent of lamellipodium morphogenesis. (Gene Ontology, GO_2000394)
Genes: ARHGEF7, CORO1B, RREB1

## negative regulation of trophoblast cell migration
Any process that stops, prevents or reduces the frequency, rate or extent of trophoblast cell migration. (Gene Ontology, GO_1901164)
Genes: ACVR1C, ARHGDIB, NODAL, TIMP1

## fructose catabolic process
The chemical reactions and pathways resulting in the breakdown of fructose, the ketohexose arabino-2-hexulose. (Gene Ontology, GO_0006001)
Genes: ALDOB, KHK

## neural plate regionalization
The pattern specification process that results in the subdivision of an axis or axes of the neural plate in space to define an area or volume in which specific patterns of cell differentiation will take place or in which cells interpret a specific environment. (Gene Ontology, GO_0060897)
Genes: BMPR1A, CELSR2

## interleukin-2-mediated signaling pathway
A series of molecular signals initiated by the binding of interleukin-2 to a receptor on the surface of a cell, and ending with regulation of a downstream cellular process, e.g. transcription. (Gene Ontology, GO_0038110)
Genes: IL2RA, IL2RB, IL2RG, JAK1

## regulation of complement-dependent cytotoxicity
Any process that modulates the frequency, rate or extent of complement-dependent cytotoxicity. (Gene Ontology, GO_1903659)
Genes: IL10, IL11, IL13, IL4, TGFB2

## intraciliary anterograde transport
The directed movement of large protein complexes along microtubules from the cell body toward the tip of a cilium (also called flagellum), mediated by motor proteins. (Gene Ontology, GO_0035720)
Genes: IFT122

## threonylcarbamoyladenosine biosynthetic process
The chemical reactions and pathways resulting in the formation of threonylcarbamoyladenosine, a modified nucleoside found in some tRNA molecules. (Gene Ontology, GO_0070526)
Genes: OSGEP, OSGEPL1

## regulation of renal output by angiotensin
The process in which angiotensin directly modulates the rate of urine output by the kidney. (Gene Ontology, GO_0002019)
Genes: ACE, AGT, CYBA

## regulation of phospholipid efflux
Any process that modulates the frequency, rate or extent of phospholipid efflux. (Gene Ontology, GO_1902994)
Genes: ABCA7, APOE

## skeletal muscle cell proliferation
The multiplication or reproduction of skeletal muscle cells, resulting in the expansion of a cell population. (Gene Ontology, GO_0014856)
Genes: MEGF10, TK1

## intracellular cholesterol transport
The directed movement of cholesterol, cholest-5-en-3-beta-ol, within cells. (Gene Ontology, GO_0032367)
Genes: ABCA1, ABCG1, NPC2, NUS1, STAR, VPS4B

## regulation of schwann cell differentiation
Any process that modulates the frequency, rate or extent of Schwann cell differentiation. (Gene Ontology, GO_0014038)
Genes: CDK1, DICER1, RELA

## regulation of erythrocyte apoptotic process
Any process that modulates the frequency, rate or extent of erythrocyte apoptotic process. (Gene Ontology, GO_1902250)
Genes: EPO

## lymph vessel morphogenesis
The process in which the anatomical structures of lymph vessels are generated and organized. The lymph vessel is the vasculature carrying lymph. (Gene Ontology, GO_0036303)
Genes: VEGFA

## primary heart field specification
The process that results in the delineation of a specific region of the lateral mesoderm into the area which will form the primary beating heart tube. In mammals the primary heart field gives rise to the left ventricle. (Gene Ontology, GO_0003138)
Genes: MEF2C

## neural plate pattern specification
The developmental process that results in the creation of defined areas or spaces within the neural plate to which cells respond and eventually are instructed to differentiate. (Gene Ontology, GO_0060896)
Genes: BMPR1A, CELSR2

## regulation of protein lipidation
Any process that modulates the frequency, rate or extent of protein lipidation. (Gene Ontology, GO_1903059)
Genes: HHATL, SVIP

## glutamine transport
The directed movement of glutamine, 2-amino-4-carbamoylbutanoic acid, into, out of or within a cell, or between cells, by means of some agent such as a transporter or pore. (Gene Ontology, GO_0006868)
Genes: SLC1A4, SLC1A5, SLC38A3, SLC38A7

## phosphagen biosynthetic process
The chemical reactions and pathways resulting in the formation of phosphagen, any of a group of guanidine phosphates that occur in muscle and can be used to regenerate ATP from ADP during muscular contraction. (Gene Ontology, GO_0042396)
Genes: CKM

## datp biosynthetic process
The chemical reactions and pathways resulting in the formation of dATP, deoxyadenosine triphosphate (2'-deoxyadenosine 5'-triphosphate). (Gene Ontology, GO_0006175)
Genes: ADK

